Organism: Pseudomonas aeruginosa PAO1
Source: Gene Ontology annotations
Aspect: biological process
Evidence codes: IBA biological aspect of ancestor; IEA electronic annotation; ISS sequence or structural similarity

Genes annotated directly (7):
- trmA: involved in, IEA
- PA3806 (23S rRNA (adenine(2503)-C(2))-methyltransferase RlmN): involved in, IEA
- trmB: involved in, IBA
- PA0344 (hypothetical protein): involved in, IBA
- gidA: involved in, ISS PMID:17062623
- PA5567: involved in, IBA
- PA5127 (rRNA methylase): involved in, IEA

Further genes annotated to more specific terms (2):
- trmD
- PA3817 (methyltransferase)

GO term: tRNA methylation
The posttranscriptional addition of methyl groups to specific residues in a tRNA molecule.
Identifier: GO:0030488
Parent terms: is a RNA methylation; is a tRNA modification
Child terms with annotated genes: tRNA nucleoside ribose methylation (2); tRNA N1-guanine methylation (1); tRNA (guanine-N7)-methylation (1)
